# excretory gland

Organism: Homo sapiens
Source: Harmonizome dataset TISSUES Curated Tissue Protein Expression Evidence Scores
Set type: tissue
Association: protein-tissue associations by integrating evidence from manual literature curation
Measurement: association by literature curation

A gland that discharges its secretion through a duct opening on an internal or external surface of the body, as a lacrimal gland. (BRENDA Tissue and Enzyme Source Ontology, BTO_0000431)

Genes (2069):
TUFT1, TIGD5, CLCNKB, EXOC2, COBLL1, PRKCG, SLC22A15, WNK4, DEPDC1B, ASB3, FEM1A, PRPF31, HNF4A, LIN7B, TUBB6, MRPL20, TXNDC9, BMPR2, IRF5, SHMT1, INO80C, TRIB1, CCT3, DPCD, MMP19,
LLPH, CPT1C, CRIPT, SCGB1A1, JCHAIN, CYP2U1, NR1H2, SERTAD4, YTHDF2, MRM1, CDAN1, IGFBP3, KATNAL1, UHRF1, CYP4A11, KIAA0319L, OSR2, DLG4, PTPRU, CIP2A, GPR17, ACTR1A, MMP17, MIMS2, SCPEP1,
SPTSSB, ELOVL1, CHRNA7, SFXN4, NLRP2, ZMYND8, PRSS50, TRIM6-TRIM34, CA7, CDK5RAP3, ATP11B, TCEA1, TMX2, MLST8, SLC9A4, NR0B2, C4B, WAC, CWC15, RINL, ZNF696, VKORC1L1, RTN3, PGA3, SPATA13,
TUBG1, TKFC, STX5, VAV2, PTH1R, ATP5ME, GGT6, SLC60A1, ACVR1B, LSM14A, RNF24, BBS1, TOR1B, SENP8, GRWD1, NRG1, DAZAP2, HOGA1, CARS2, MME, TP53, CLCNKA, SLC47A2, SLC26A6, AGTR2,
NR3C2, BIRC5, CYP27A1, SEC14L2, KALRN, TNFRSF11B, FASTKD1, CEP57, NDUFS5, AGPAT2, UNC93B1, ASPG, HES4, POLR2J, FGB, MC1R, COPRS, PFDN6, EDARADD, PIP, SLC61A1, UBR4, CD70, APOBEC3G, SCGB2A1,
SPN, HDLBP, KCNJ15, MALT1, USP15, AIFM1, PODNL1, PPP2R5D, INSC, LCK, HSPA5, LDAF1, FAM171A1, MID2, PKHD1, SLC9A1, PA2G4, PMP22, CSTF3, STAG3L1, NMNAT3, PRKAA1, CPSF6, GPRC6A, WNT4,
ACMSD, NCK1, SLC39A5, UXT, GM2A, HYI, RHBDF2, PGAM1, CLDN8, HOXD4, MED21, NUDT16, DPY19L2, UBE2M, SUCO, MPHOSPH10, MED15, OASL, DHTKD1, RBMXL1, E2F4, LTAP1, CALML4, APCDD1L, ARHGAP10,
CHEK1, PCK1, RABEP2, SLC30A4, RBM25, NUGGC, SP100, TRIM45, CD55, GGA2, GRINA, CTTN, MESD, CBR1, FSTL1, TAF1A, GAL3ST1, FKBP4, DPEP1, ARL2BP, TMEM175, PACS1, AP2S1, VEGFA, ZSCAN32,
CDC42EP1, COG7, CYP27B1, DPY19L2P2, PKP4, KLC2, TRAF4, MRM3, ATG4A, LMO4, DCT, CHIA, TP73, TSC22D1, STK40, TAOK2, DDIT4, WDFY3, GATM, USP46, ARHGAP5, TBX6, MPST, MCCD1, MCM10,
ZNF639, MAGED2, PTGER1, HP, ZCCHC3, KRT33B, STXBP2, DMRT2, GLI4, EPHX2, S100A11, PLCD4, SYNE4, GTF2F2, NIBAN1, KMT5B, DIDO1, CARMIL1, FER1L6, CTHRC1, PCYOX1, BTN3A3, ST13, EPHB2, HM13,
TKT, KCNIP2, RGL3, CTNNA1, SNX29, STIP1, SMPD4, SLC15A2, DMTN, AP2M1, SMS, TRIP10, SLC16A11, MRPS5, HNMT, FIBP, SRP68, LIPC, NADSYN1, MYH4, CHMP5, BCAR1, GDE1, ARL8A, KDM5B,
SPEF2, METTL1, LIMS1, SLC4A9, LPL, VMP1, FAM114A1, ERBB4, SLC1A5, PTP4A2, ARHGAP35, KISS1R, APAF1, NOX4, SNCG, SLC22A16, OPCML, MTA1, ITIH5, SFXN1, ZNF394, PARK7, INF2, NUDC, TMEM106A,
SDR42E1, SREK1, GALNT6, PTP4A1, CCDC134, AKR1D1, EARS2, SPNS1, SLC22A13, MTA2, APC2, PRCP, P2RY2, KNG1, ZNF146, TYK2, AHCYL1, TMEM163, DYNLRB1, GREB1, SIGMAR1, PSME4, GON4L, SLC2A5, TRAF3IP2,
NRP1, GBA2, CUL2, SNAI1, SCNN1G, DHRS12, SEC63, CCNO, ATRAID, DYNC2LI1, WWC2, SLC29A3, CTNS, AKIP1, PDLIM7, SLCO4A1, SORT1, SNX21, RRM2, USE1, CFAP298, KCNV1, HNF4G, FOLR1, MRC1,
TUBB, CNN3, CDCP1, CHMP6, QRSL1, EPM2A, PTBP1, GYS1, HAVCR1, VNN2, CALM2, TERF2, CARD8, ATP2A3, NPHS2, COL4A6, GC, ZNG1A, RPL8, NDUFV3, PGAM2, SUCLG2, MCCC1, CASR, TMUB1,
ATP5MF, DOK5, QTMAN, POTEF, RNASE1, DYNC1I2, TMEM198, STIM2, TMEM39A, SRXN1, RGS12, SLC24A5, ACSF2, DIPK2B, ZBED8L, RABAC1, IRX2-DT, PEX5L, GMPPA, GRHL3, BLID, SLC26A1, RPS16, BCL7A, ACOX2,
AVPR2, SET, GIGYF2, PPP2R5C, OPRPN, LACRT, SVEP1, SLC22A2, KAT14, EIF3A, UBTD2, SLC6A19, PIK3C2G, SLC5A2, TLE1, FGGY, BAG1, GALNT9, EPO, TXNDC12, RAB42, S1PR5, SULT1A3, BACC1, ADAM11,
DOCK7, PHF11, STX16, PHACTR3, ADRA2C, ESF1, TAB2, CTC1, CXCL8, SLC13A3, LARGE2, PLEKHO1, SLC43A3, NPHP4, CDCA8, CALB1, PEX1, ZNF345, RXRB, EGLN2, RPL27A, NOX5, PAQR5, LBH, TLR4,
S100A16, SF1, GSTK1, CC2D1A, DDX39B, SLC34A3, NOD1, KIF2C, AHSG, NOL7, RILPL2, LMF1, TNNI1, RAE1, VTI1B, DNAJB6, CLCN7, SLC6A12, AGRN, CAPN1, ZHX1, UQCRFS1, PNPLA1, CYB561, C1orf115,
MR1, ZNF350, ST6GALNAC2, HHIPL2, TGM2, BNIP3L, HIKESHI, PDAP1, KIAA0586, EGF, COQ10A, TNS3, PLK4, RBMX, ARG2, CDH6, NOD2, SMARCA1, RAB6A, PPP1CA, ALDH18A1, ZNHIT3, GLIS2, UGT2B15, WDR83,
SLC4A11, NAALADL2, ARMCX3, TRIM34, C11orf87, GOLGA7, TNFRSF1B, PTPN6, OVOL2, ARSL, PFKL, PLAGL1, LYSMD4, CCDC14, CCNI, ZNF467, FRMD3, CANT1, NUDCD2, PLAAT3, PEPD, RNF135, RNLS, UBASH3B, MYO15B,
LITAF, CCT8, CATSPERZ, GPR137B, AMY2B, PAXBP1, ZFYVE1, SLC44A4, FGF9, HCFC1R1, STMN1, ITPRID2, SARNP, GFRA1, DIP2C, ENPEP, RCAN1, LGALS9, RGS9, ARL17B, CNOT8, RND3, SPAG9, NRP2, SLC25A1,
SELENOF, NAPSA, METTL17, ABCC11, P3H4, ZNF335, SYCP1, CCM2, TNFRSF9, CEP162, AMBP, CNDP2, LYPD1, TRAK1, RTTN, SACK1D, SUPT20H, KRT81, NTM, SH3BGRL, SLC39A11, VKORC1, FXR2, RANGAP1, FBP1,
DEFB1, GPX3, PPP2CB, GAS2, HPX, ZNF581, SLC60A2, PML, TAF10, GLIPR1, ANP32A, KANSL1, NFE2L3, HEATR6, PCCB, A1BG, ITCH, KLHDC7A, AQP6, NEK4, EXOC7, COQ8B, FTCD, MARVELD3, OSGIN1,
NHERF2, TMEM174, SLC17A3, CLMN, RNF34, HYAL2, SLC28A2, SLC22A5, NPHP3, DNPH1, BHMT, SPR, TMEM63A, DDT, SPINT1, AQR, EBAG9, GDF3, GALNT10, CSN1S1, MAX, ZNF574, FAHD1, GALC, POMGNT1,
AASDHPPT, UBE3A, TNKS2, SYTL2, WWP1, ZNF485, CDCA7, LAMP1, MLH1, WDR1, EFCAB7, SPDEF, CTNNBL1, NFATC3, PPFIA2, GRHPR, NCAM1, PRMT6, RNASEL, F2, CCNI2, BFSP1, SLC13A1, NSUN5, STRIP2,
RAN, SRRT, CDK1, GTPBP4, CAV2, USF1, BIRC7, NDUFC2, PLOD2, EPHB1, COMMD4, RBCK1, SPTSSA, FN3K, MBIP, H1-2, SCAND2P, RNF19B, FABP3, KRT19, SPTLC1, CRHBP, MASP2, FN3KRP, ST14,
LSM3, MEOX1, EDN2, ACTN4, PIP4P2, SERPINB7, COA3, CDK5RAP2, NFKBIA, SLC23A2, DPH2, KLK1, DHH, APOD, NRIP1, DDX19B, CTSO, PRMT2, CYP2C9, LCN1, TSPAN2, ABHD14B, NOAZFP, TRPC4, PTK6,
SUCNR1, LMNA, ERLEC1, CLNS1A, ILDR1, CSN3, PLG, ETNPPL, USP21, SLC7A8, CYTIP, TPMT, CERKL, STC1, MAGI3, RNF8, ARID4B, EGFLAM, TNRC18, IL13RA2, DIP2A, FN1, B3GALNT1, TUBD1, RRM1,
SLC7A13, RER1, PDZK1IP1, IGBP1, ZCCHC4, LRP6, RGS9BP, FYRD1, CRYAB, SMAD1, SLC22A11, PLEKHM2, LMCD1, KPNA1, TFDP2, BICDL1, CMC2, PRR4, CHEK2, ANKRD17, PRICKLE3, B3GALNT2, EZR, NPL, PLA2G15,
EIF4E2, TGFA, PAFAH1B1, RUVBL2, BOD1L1, DBT, LMO2, ESR1, SERPINB5, PDZK1, NVL, RARB, ELF5, COA4, SLC22A8, RPS27, BIN2, CORO1A, BTN1A1, CERS2, XPNPEP2, COTL1, ADK, RMND1, TRIM16,
UCK1, NOL3, ZNF215, ABCC4, TOM1L1, NECAP1, SLC25A4, IYD, PTPMT1, S100A5, USP7, MTFMT, COQ8A, KIRREL1, HNRNPK, TUBGCP6, TMEM256, MALL, RPL29, FBXO11, FXYD4, MAP7D1, GAL3ST4, FBXO6, SURF1,
TFF1, NT5C3A, SYCP2, ZNF326, HOXD8, HES1, PRLR, OAZ3, ZC3HAV1, KCNS3, PREX2, PLAU, B4GALT5, PPP4C, NOB1, MAIP1, GK5, HNRNPA1, TUBG2, NPIPB3, PARD6A, AKR1A1, ZMYND10, CASC3, RANBP6,
FAAH2, PAM, TWF2, ESCO1, CLDN15, NEDD9, BRMS1, AZIN1, PLEKHA8, RPS19BP1, SCD, MIOX, MRPS6, ATXN3, SLC27A2, SNX9, KPNB1, JMJD8, GGPS1, RNF216, PHF19, FLRT3, LPCAT2, CTSV, UCKL1,
SC5D, TSPAN15, ABCF1, PCSK6, FLII, VEPH1, S100A2, KTN1, NPR1, HIVEP2, CTBP2, MMP7, VIL1, IDH1, SNRPN, AQP1, CALCOCO2, LYZ, LGALS3BP, DOK7, PCTP, NEU1, KCNK10, EIF3E, DIAPH1,
ARMH4, TFAP2B, NSL1, MT2A, GLRX2, TTC19, DBNL, UGT1A10, KIAA1217, GPAT3, ERG28, NECAB1, SLC10A7, TRPV6, RPS17, CRIPTO, TSPAN13, DNAH6, RNF128, AMACR, GPRASP2, ATP8B2, RABEP1, HGD, KLHL12,
RPL14, NCLN, PEAK1, GIN1, PIGM, OGDH, ZNHIT6, PARP10, C2orf15, SLC22A9, KPNA2, ZNF668, PAWR, AACS, KLHL22, GGT1, MUTYH, CLDN7, SLC7A7, ZBTB20, VPS13C, RLIM, MOCS1, FGG, FUT6,
SLC7A10, PLVAP, REXO2, ABCG2, NUB1, DNAJC25, PRMT5, F2RL1, MTNAP1, PEX2, POLR2C, HPS6, COQ3, PIGP, PLSCR1, ERH, SLC4A7, GNL2, CA12, ADAM15, DNAJB12, P2RX4, PGAP2, GLYCAM1, PRODH,
TRPV4, PTGR1, PGAP1, QPCTL, VCPIP1, CEP85L, FAXC, ALB, SLC5A10, ABHD12B, PDPK1, IL22RA2, TAFA1, ABCB8, RPL30, NDUFA13, PSPC1, ANKRA2, RPS6KA2, TMEM11, IRS4, CACTIN, RHEX, SULT1C2, STAT3,
ACADSB, ZNF202, TBCD, ESRRG, RPS24, CHURC1, ACTG2, NCAPD2, ATP7A, ADAR, TRIT1, TRMT2A, LY6E, RPL10, ING1, INVS, GLYAT, DCTN5, RXRA, LIMS2, KRT16, POP5, FUT5, CHRFAM7A, NRAS,
LDHB, TFEB, HSD17B11, GFER, NR2F6, MBOAT7, ADAM9, BRME1, ZNF841, TRIM6, DCAF1, NONO, GAA, PTGES, SLC9A3, SEBOX, TBC1D16, PC, NPRL2, PDCD11, HSPB1, CXCL5, ZNF343, KCNK1, FKBP14,
RAB6C, OAT, EHBP1, IGLV3-21, CYP2A6, AMOTL2, CYP4Z1, LRRC59, MYO1C, PSMB5, PLLP, SCYL3, DEPDC7, VPS72, MFGE8, ASS1, TGFBI, ARL4C, CLCN5, C1orf198, SLC30A8, BOLA2B, SAV1, TRAF2, NDUFA8,
COL9A1, OTUD4, SLCO1B1, ABLIM1, CALCR, SHISA5, ZFAND6, BPTF, SULT1A4, PTPRO, TPD52L1, PARS2, ALDH3B1, MDK, GGCT, OPA3, SUCLA2, STEAP3, PIP5K1B, PKD2, POLL, CCDC107, CTH, LMBR1L, PPFIA4,
AFAP1, TMEM9, VPS4A, C14orf93, PSMC1, CAT, ATP6V1B1, UBOX5, BHMT2, PISD, AAAS, ARMC10, OGDHL, EIF1B, ATP6V1H, COMMD1, RPL23, NAGK, PES1, TPM2, CEP104, RIMBP2, TOMM34, KCNJ11, PRL,
DNAJC22, HTRA2, TPI1, SMAD2, TMEM53, RAB4B, SNX24, NME5, DISP1, PCSK7, FBXW2, MTPAP, DFFA, GRN, STC2, PKN1, RRP1, LARP1, SLC33A1, CLU, CLCF1, CNOT4, MUC1, SLC22A12, MRPS30,
SOX13, NAP1L2, SDHC, RUSF1, MAPRE3, C1GALT1, GPATCH4, ZNF236, GTF3C5, HNRNPC, CDH16, BCAR3, METRN, ZC3H11A, HMOX2, ZC3HC1, TOR1A, HEPACAM2, BRAP, AXIN1, HINT2, SLCO3A1, CD99, WDR5, LMF2,
PAAF1, SCN3A, TBC1D10A, F8, SUMO3, IGHA2, PHB1, MLC1, STARD3, RIC3, SCARB2, MIR1273D, VHL, HSD11B2, MAN1A1, PSMA6, PPT2, CYP4V2, NEK6, NDUFS1, THRA, EIF4G2, COCH, TMEM161A, TXNRD1,
SAR1A, RNF186, BNIP1, ERGIC3, KLHL14, NBPF15, SEPHS1, CSN2, EFHC1, PJA1, CCNT1, ATP6AP1, RNF20, SLC4A10, ACP2, EVC2, SCTR, NGRN, CLIC5, HEG1, CGGBP1, CASP9, ARPP21, MTHFD1L, RNASE2,
KRT7, RPS12, SLC17A9, OXA1L, ENO1, DNM3, RNF31, SLC2A2, SLC4A4, TINAG, HSP90AA1, RHEB, HACL1, MUC15, SNX8, SYNCRIP, NBPF12, MED6, RPL28, POU5F1, NEK1, TXNDC15, KDELR3, PMCH, PSMD13,
KIFC1, FABP1, ACSM5, PAIP1, PGA4, TREH, TIMM8A, CD36, SKIL, GPHN, YPEL3, SPP1, WNT7B, FXYD2, PAX2, COL4A3, AVEN, MRPL49, SLC22A6, CTXN3, BPHL, IFT22, CTSF, RABL6, TP53I3,
OXCT1, ESYT1, AFG2B, HHEX, CMYA5, STK11, PIAS3, DUSP5, RHPN2, PACSIN3, ZNF148, BSND, RAB5B, APRG1, ANAPC15, YBX3, KCNQ1, WNT3A, STK3, WDR81, FPGT, PKM, FNDC3B, PYROXD1, PLXNA4,
SLC23A1, SOD2, SLC16A4, LPO, DDAH1, RBBP7, PROM2, RARRES2, AGR2, SMN1, STK4, DPP4, CDK7, CTSH, SIRPA, SLC66A2, TM4SF18, PIK3C2B, CASP8AP2, RNASE7, RCC1, UBE2K, ATP6AP2, TMSB10, GCC2,
DIS3L, ARSF, HMGB1, CRYZ, ADM2, TP53BP2, XXYLT1, GPSM1, EDA, CHMP4C, JARID2, GUCY1A1, AGMAT, SNRPD2, DPYS, SGSH, COL18A1, EVPL, ITGB5, ZNF354C, CLIC4, NCOA4, COL4A5, PSMC3, CCNG1,
IRF3, POC1B, FBXO9, ANKFY1, XDH, USP34, GPR157, GSDMD, ANKRD6, TMED3, HMMR, CCNQ, ZYX, DKK3, PGGT1B, POLN, BAZ2B, MTCH1, NCOA7, WNT7A, CSRNP1, RBBP6, MRPL41, GATB, ACVR2A,
ADPGK, ICAM1, TXN, SYNE1, PPP1R14C, MUCL1, ACYP1, ECI2, FARS2, SLC35A5, EPC2, NCOA1, STARD3NL, TDO2, PTPRA, DEAF1, GFPT2, ATP5PF, DUSP6, NUTF2, NBPF9, NAT14, FOXI1, SLC29A4, FABP7,
RBM5, ANTXR1, KCNJ10, KNSTRN, RPA3, GSS, STAG3L3, ATP13A1, RPP30, PGRMC2, TRIP6, SGK3, LGR6, MRAP2, ATP5MG, UGT2B7, AGXT2, ARHGEF10L, CENPE, FGFR4, DNAJC11, TNC, CMAS, ZRSR2, TNRC6A,
GUCY1B2, ALDH4A1, ZHX2, HMGA1, MYO18A, NAA60, MCL1, LDHA, CEL, ARAF, PCBP2, ATG7, PARP9, NDRG1, KCNK5, LRG1, MECOM, RPAP1, COLEC11, HKDC1, LZIC, SH3GLB1, GBF1, SLC22A7, SLC66A1,
TMEM154, CLEC4E, ARHGAP8, PCDHB14, POLR2L, CARNS1, IMMT, BTC, GAS6, CUL1, CYGB, ORAI1, MAT2A, ASAH1, ZNF608, RGS3, DAO, OSTF1, ATP12A, ACAT2, SLC6A14, CDKN2C, NPR2, NBPF1, ZNF438,
PODN, NEK2, DYSF, GRK4, BBOX1, SYMPK, PARP6, AURKA, UFL1, SEC62, NCAPH, ZCCHC17, DEPTOR, CLTRN, RPL27, TMTC1, PRUNE2, CXCL16, ZNF396, SH2B1, CRCP, SLC35C1, ACIN1, CTSD, EYA1,
ARHGEF40, ROPN1B, SLC6A8, NECTIN3, OPRD1, CEP170B, RBM22, ARHGEF28, GPR146, NBPF10, DONSON, AARS1, ARF1, TRMT10C, SNAP47, PLS3, EGFL7, MPP7, TPP2, PRG4, CD59, SNTB2, ADM, DIO1, INSIG1,
DOC2A, LGALS1, GINS4, ZNF385D, TSNARE1, LYSMD3, TMEM51, RUBCN, TMEM116, RWDD3, DSEL, OCIAD2, LTF, PIK3IP1, ST7, NOL9, SLC13A2, NEMF, ATP6V1A, ELMOD1, ZMIZ2, ASPA, LYG1, TCTN1, SLC28A1,
TFB1M, GSDME, TOR3A, ALDH8A1, STX4, FUT7, LIN7A, WNK1, HAO2, PLPP6, PMPCA, XRCC6, FANCG, STK26, SERPINA1, GABRB2, PKD1L2, SARDH, ABI3, PDZRN4, RBPJ, PAX8, SEMA6B, IRX2, ATP5F1E,
HDGFL2, PRMT9, KLRC1, POU5F1B, SIK3, RPS19, MRPL17, WRAP53, SLC14A2, CHRDL2, ESRRA, ACSM2A, MTFR2, LOXL2, TPM3, HPN, DMRTA1, SNAPC1, BARD1, PANK4, EPN1, FASTKD4, LRRC8E, THRB, RPL36,
GFAP, MYO3B, MRPS11, TRPC4AP, ZC3H14, LFNG, GYPA, WDR77, OCRL, MMP13, RPA2, PRPS2, SDC1, UMOD, YIPF2, SLC38A7, NAGPA, USB1, HDAC2, PAQR3, STK11IP, RTL4, CCPG1, SLC17A1, PNISR,
ANKRD13C, MYDGF, FKBP9, GRIK4, NEU3, TNFRSF1A, NPDC1, ATP6V0A4, RORC, IGSF8, CSTF2, PGM1, CYRIB, LSM4, THSD4, CALCOCO1, SCNN1A, DNAJC25-GNG10, AIF1L, SAFB, RNF40, ETV5, MICU2, FOXA1, SUN1,
MLPH, PPP1R8, NF1, KIF22, ASPM, SMC5, GABRA5, KLHL3, HPS3, USP5, ERBB2, ATP2A2, RABGAP1, GNPDA2, SLC7A11, PARVA, MROH7, QSOX1, MCCC2, CELSR1, TRADD, BBS4, AZGP1, CLK4, RAB34,
GLYATL1, ESRP1, ATP6V0D2, TIMP3, CA9, SHC1, SLC23A3, SLC6A18, WNT5A, ZNF213, EMILIN2, ASB2, COX6B1, COL4A4, SNX11, UNC13B, KDF1, CYP2C8, SLC7A9, AHNAK2, MMP21, MS4A12, SCAF11, WARS2, YIPF6,
CALM1, SMN2, YIPF5, RNF7, DDX54, SERHL2, ANAPC13, NEU4, CFLAR, NUDT1, TRAM1, PLD3, C5orf15, UPP2, DNASE1, QPRT, TIMM8B, CNOT11, DIAPH3, MATR3, CENPW, FXYD3, TMEM38B, ZNF618, SLC25A36,
SLC34A1, ZFHX4, LALBA, TBX3, DYRK4, IL6R, HCFC1, NEURL4, ATP2C1, CYREN, IL10RB, CGNL1, LMAN1, NOTCH2, AQP3, QARS, CYRIA, DDTL, SLC3A1, HHLA2, VPS16, P2RX5, LRP2, FBLN5, NDUFA12,
TNS2, NAT10, HAMP, AMPH, GRB10, SLC39A1, FPR1, MITF, VAMP3, STMN2, MICU1, HAUS4, SMOX, C2, RAB27A, TEF, CALM3, PCCA, DDR1, SLC2A9, RPLP2, PARD3, TPRG1, STAP2, CLEC3A,
PCSK5, UFM1, TMEM216, TMEM259, PIM1, LRRN4, PPP2R5A, JTB, PGAM5, KCNK3, SLC9A6, ACTR6, C1orf56, UBAP1, KL, AQP2, PSMD6, GRTP1, MTARC1, SVIL, SLC35B3, IFRD2, RORA, KCNH6, PPIL2,
MMP26, CD44, PTGER3, AGTRAP, NUPR1, PRKCI, TPD52L2, SEL1L2, WNT2B, ACT, SERF2, PSPH, DIXDC1, ZFAND3, CRTAP, SHISA4, RAPGEF3, CD151, EXOSC2, SLAMF8, CENPS, TSHZ1, DCAF16, TBC1D7, GAPDH,
TFAP2C, HSPD1, SYNPO, RPL36AL, FBH1, NDUFV1, ESR2, EEPD1, B2M, CDK5R1, CAP1, FAF1, PGLYRP2, CMTM4, CABIN1, PFKFB3, HIF3A, ACACA, GYG2, SLC52A3, ETV1, REV1, ENAH, DNAJA2, CHAD,
RDH5, TBC1D17, TRIM24, ARSD, ATP6V0B, CASK, BCR, OSTC, KANK4, PORCN, GALNT11, ATG16L1, MAGEF1, HCAR1, PGR, RABEPK, CRELD1, PTPRR, SMARCAD1, SLC3A2, TMEM207, ZNF365, SLC35H1, GDNF, DOCK6,
XYLB, FAM151A, PARM1, PATJ, TPT1, DHRS7B, PCYOX1L, GUCY1B1, KCNJ1, RIBC2, RAP1A, SLC22A3, RPUSD4, ACOT4, RILP, SGO1, LEO1, NBPF11, PHACTR2, BAG6, CBX5, LASP1, HSPA9, SLC36A2, COPS7A,
SLC6A13, EFHB, SLF2, ITSN1, MAPK14, SLC39A7, TINAGL1, RBP5, TPD52, MKLN1, BECN1, MUC4, TRPM6, TMEM52B, FGFR2, ATAD3C, SEPTIN1, SF3B2, MGAT1, ZNF219, CYP4F2, BZW2, PMEPA1, SNX14, COL6A1,
NOXA1, EPS8L2, KGD4, SRPRB, CDKN1B, NR3C1, TAB3, BOLA2, UAP1, PARP3, RHOA, PM20D1, GNAI2, TST, KCNJ16, OTUD5, ACSM3, SPECC1L, ACTB, BTD, MEAK7, ZDHHC12, SERINC2, SLC35F6, HPSE,
FGF13, ZCCHC7, MSH5, MORF4, PSAP, MOGAT1, TTPA, TPM1, CLDN19, MDH2, APLN, DLAT, MDM4, RRN3, PIGR, MMADHC, ELAPOR2, CYP4A22, GPX1, GRPR, USH1C, ACER3, E2F8, TRIM46, EHHADH,
ALDH7A1, POPDC2, SMARCC1, RPP14, KCNE4, ARL17A, MTMR14, IGSF11, CD320, FHIP1B, PGM2, RDH12, CAPZA2, XRN1, CLTC, BLTP2, TVP23B, TSPAN17, PLA2R1, TSEN34, GHITM, RHCG, VIPAS39, ANK3, CSF1,
ABHD12, NOS2, CENPF, NDUFA2, GOLM2, ING2, GHRL, APBB2, RITA1, GLS2, PSMD5, GHDC, KCTD17, MUC20, PTMS, KIF15, TUFM, FADS1, KRIT1, SLC38A5, DOCK4, KLK12, CNPPD1, AKAP5, MGST3,
CLPTM1, KRTCAP2, OSBP, STAG3L2, WFDC1, RPL7, BRCA1, PQBP1, ZBTB45, CHDH, SPHK1, NPR3, TRIO, SPIN2B, ZSCAN26, KLF15, UGT1A9, IKBKG, VIM, LRRC26, PLAA, LIMS3, PUS1, PTPN13, ICE2,
PRUNE1, WASHC2C, SELENOT, SLC2A6, RNPS1, SLC12A3, MPPED2, KYAT1, CLDN10, KLHDC2, SCNN1B, ROCK1, NEDD4L, ZNF493, VWF, IDI1, ATP1B1, PTPN14, ZNF641, C4A, KRT8, FSTL5, INSRR, PDE7A, SNX10,
MTTP, SCRN3, SLCO1C1, PRRC2C, ATP6V1B2, NR2F2, SLC20A1, PDIA3, CD40, AUNIP, HDAC8, STAU1, UBL5, HERPUD2, UGT3A1, CRISPLD2, CMKLR1, DHX32, ZDHHC9
